Organism: Pseudomonas aeruginosa PAO1
Source: Gene Ontology annotations
Aspect: biological process
Evidence codes: IBA biological aspect of ancestor; IEA electronic annotation

Genes annotated directly (1):
- napD (nitrate reductase biosynthesis protein NapD): involved in, IBA; IEA

Further genes annotated to more specific terms (12):
exsA, exsD, mexR, mexT, PA1699, PA1711, PA2491, pcrD, pcrG, popN, pppA, ptrA

GO term: negative regulation of protein transport
Any process that stops, prevents, or reduces the frequency, rate or extent of the directed movement of a protein into, out of or within a cell, or between cells, by means of some agent such as a transporter or pore.
Identifier: GO:0051224
Synonyms: down regulation of protein transport; down-regulation of protein transport; downregulation of protein transport
Parent terms: is a negative regulation of transport; is a regulation of protein transport; is a negative regulation of protein localization; is a negative regulation of establishment of protein localization
Regulates: negatively regulates protein transport
Child terms with annotated genes: negative regulation of protein secretion (12)
